# Potential Therapeutics For SARS R-HSA-9679191

Organism: Homo sapiens
Source: Enrichr library Reactome 2022
Set type: genes taking part in a curated pathway
Resource: https://reactome.org/download-data

Genes (97):
- ACE2 (angiotensin converting enzyme 2)
- AP2A1 (adaptor related protein complex 2 subunit alpha 1)
- AP2A2 (adaptor related protein complex 2 subunit alpha 2)
- AP2B1 (adaptor related protein complex 2 subunit beta 1)
- AP2M1 (adaptor related protein complex 2 subunit mu 1)
- AP2S1 (adaptor related protein complex 2 subunit sigma 1)
- ARID4A (AT-rich interaction domain 4A)
- ARID4B (AT-rich interaction domain 4B)
- ATP1A2 (ATPase Na+/K+ transporting subunit alpha 2)
- ATP1A3 (ATPase Na+/K+ transporting subunit alpha 3)
- ATP1A4 (ATPase Na+/K+ transporting subunit alpha 4)
- ATP1B1 (ATPase Na+/K+ transporting subunit beta 1)
- ATP1B2 (ATPase Na+/K+ transporting subunit beta 2)
- ATP1B3 (ATPase Na+/K+ transporting subunit beta 3)
- BLNK (B cell linker)
- BRD4 (bromodomain containing 4)
- BRMS1L (BRMS1 like transcriptional repressor)
- BTK (Bruton tyrosine kinase)
- CD79A (CD79a molecule)
- CD79B (CD79b molecule)
- CHD3 (chromodomain helicase DNA binding protein 3)
- CHD4 (chromodomain helicase DNA binding protein 4)
- CHURC1-FNTB (CHURC1-FNTB readthrough)
- COMT (catechol-O-methyltransferase)
- CRBN (cereblon)
- CUL3 (cullin 3)
- CYSLTR1 (cysteinyl leukotriene receptor 1)
- DPEP3 (dipeptidase 3)
- FKBP1A (FKBP prolyl isomerase 1A)
- FKBP4 (FKBP prolyl isomerase 4)
- FNTA (farnesyltransferase, CAAX box, subunit alpha)
- FURIN (furin, paired basic amino acid cleaving enzyme)
- FXYD1 (FXYD domain containing ion transport regulator 1)
- FXYD2 (FXYD domain containing ion transport regulator 2)
- FXYD3 (FXYD domain containing ion transport regulator 3)
- FXYD4 (FXYD domain containing ion transport regulator 4)
- FXYD6-FXYD2 (FXYD6-FXYD2 readthrough)
- FXYD7 (FXYD domain containing ion transport regulator 7)
- GATAD2A (GATA zinc finger domain containing 2A)
- GATAD2B (GATA zinc finger domain containing 2B)
- GRB2 (growth factor receptor bound protein 2)
- HDAC1 (histone deacetylase 1)
- HDAC2 (histone deacetylase 2)
- HMG20B (high mobility group 20B)
- HSP90AA1 (heat shock protein 90 alpha family class A member 1)
- HSP90AB1 (heat shock protein 90 alpha family class B member 1)
- IFNAR1 (interferon alpha and beta receptor subunit 1)
- IFNAR2 (interferon alpha and beta receptor subunit 2)
- IFNGR1 (interferon gamma receptor 1)
- IFNGR2 (interferon gamma receptor 2)
- IGLL5 (immunoglobulin lambda like polypeptide 5)
- IL1R1 (interleukin 1 receptor type 1)
- IL6R (interleukin 6 receptor)
- IMPDH2 (inosine monophosphate dehydrogenase 2)
- ITGA4 (integrin subunit alpha 4)
- ITGB1 (integrin subunit beta 1)
- JAK1 (Janus kinase 1)
- JAK2 (Janus kinase 2)
- JAK3 (Janus kinase 3)
- KDM1A (lysine demethylase 1A)
- KEAP1 (kelch like ECH associated protein 1)
- MTA1 (metastasis associated 1)
- MTA2 (metastasis associated 1 family member 2)
- MTA3 (metastasis associated 1 family member 3)
- NCK1 (NCK adaptor protein 1)
- NFE2L2 (NFE2 like bZIP transcription factor 2)
- NR3C1 (nuclear receptor subfamily 3 group C member 1)
- PDCD1 (programmed cell death 1)
- PHF21A (PHD finger protein 21A)
- PLCG2 (phospholipase C gamma 2)
- PTGES3 (prostaglandin E synthase 3)
- RBBP4 (RB binding protein 4, chromatin remodeling factor)
- RBBP7 (RB binding protein 7, chromatin remodeling factor)
- RBX1 (ring-box 1)
- RCOR1 (REST corepressor 1)
- REST (RE1 silencing transcription factor)
- RIPK1 (receptor interacting serine/threonine kinase 1)
- ROCK1 (Rho associated coiled-coil containing protein kinase 1)
- ROCK2 (Rho associated coiled-coil containing protein kinase 2)
- S1PR1 (sphingosine-1-phosphate receptor 1)
- SAP18 (Sin3A associated protein 18)
- SAP30 (Sin3A associated protein 30)
- SAP30L (SAP30 like)
- SH3KBP1 (SH3 domain containing kinase binding protein 1)
- SIGMAR1 (sigma receptor chaperone 1)
- SOS1 (SOS Ras/Rac guanine nucleotide exchange factor 1)
- STAT2 (signal transducer and activator of transcription 2)
- SUDS3 (SIN3A corepressor complex component SDS3)
- SYK (spleen associated tyrosine kinase)
- TBK1 (TANK binding kinase 1)
- TLR7 (toll like receptor 7)
- TLR9 (toll like receptor 9)
- TUBB (tubulin beta class I)
- TYK2 (tyrosine kinase 2)
- VAV1 (vav guanine nucleotide exchange factor 1)
- VEGFA (vascular endothelial growth factor A)
- ZBP1 (Z-DNA binding protein 1)
